GO0005851 eukaryotic translation initiation factor 2b complex
Homo sapiens, miEAA, miRWalk GO mature

microRNAs (18):
hsa-miR-375-3p, hsa-miR-21-5p, hsa-miR-26b-5p, hsa-miR-30b-5p, hsa-miR-92a-3p, hsa-miR-30a-5p, hsa-miR-196a-5p, hsa-miR-155-5p, hsa-miR-222-3p, hsa-miR-320a-3p, hsa-miR-16-5p, hsa-miR-1228-3p, hsa-miR-92b-3p, hsa-miR-192-5p, hsa-miR-615-3p, hsa-miR-760, hsa-let-7b-5p, hsa-miR-455-3p
